endosome lumen
Rattus norvegicus, Gene Ontology annotations

The volume enclosed by the membrane of an endosome.

Identifier: GO:0031904
Parent terms: is a intracellular organelle lumen; part of endosome
Child terms with annotated genes: early endosome lumen (1); recycling endosome lumen (1)
Aspect: cellular component
Evidence codes: EXP inferred from experiment; IEA electronic annotation; ISO sequence orthology; ISS sequence or structural similarity

Genes annotated directly (10):
- Lrpap1 (LDL receptor related protein associated protein 1): located in, ISS; IEA; ISO
- Ide (insulin degrading enzyme): is active in, ISO
- Ctsd (cathepsin D): is active in, ISO
- Ptpn2 (protein tyrosine phosphatase, non-receptor type 2): is active in, ISO
- Ngf (nerve growth factor): located in, ISS; IEA; ISO
- Prf1 (perforin 1): located in, ISS; IEA; ISO
- Ptpn1 (protein tyrosine phosphatase, non-receptor type 1): is active in, IEA; ISO
- Lrp2 (LDL receptor related protein 2): located in, EXP PMID:17063000; IEA
- Il12b (interleukin 12B): located in, IEA
- Cd63 (Cd63 molecule): located in, IEA; ISO

Further genes annotated to more specific terms (1):
Pdlim4
